Set: scale
Species: Homo sapiens
Database: Harmonizome dataset TISSUES Text-mining Tissue Protein Expression Evidence Scores
Description: One of the many small platelike dermal or epidermal structures that characteristically form the external covering of fishes, reptiles, and certain mammals. (BRENDA Tissue and Enzyme Source Ontology, BTO_0005055)
Set type: tissue
Association: protein-tissue associations from automated text-mining of biomedical literature
Measurement: association by text-mining

Genes (1497):
ADAMTS2, PLAT, ASPSCR1, CRP, SLC6A4, IFNB1, F2, ALB, GOLPH3, COMT, BCHE, INS, APOE, TSKU, NHS, S100B, MGAM, NBAS, ATP12A, ATP4A, HTR2A, BDNF, MARK3, DRD4, MAPK1IP1L,
CD4, SMUG1, CARS1, IL6, PRRC2A, DRD2, KLK3, SP6, ETV3, ASRGL1, NDUFS7, TNFRSF1B, ACHE, POMC, NOVA2, HTR3A, ACE, MRS2, PPAN, CYP2D7, CMAS, CYP2D6, CAPS2, NDUFB8, SLITRK1,
ITGA2, TBX1, IMPACT, SRMS, CRLF1, MAOA, NDUFS4, BSN, MRPL49, LRP5, ATG4C, ENO2, DRD3, MGP, DCXR, MARK2, TNF, MDS2, MARS1, SLC6A3, ATXN3, GHRL, OR10K2, AVPR2, MYDGF,
FLNA, LARS1, FOSB, BBS2, ALPP, LEP, ALPG, ALPL, IGF1, LYZ, F3, FTH1, LSS, SERPINA2, SHBG, SLC6A2, BMP2K, SNRPD1, OR10R2, EPO, VIM, LY96, MMP8, PER1, NME1-NME2,
MAOB, PNP, MAF, HTR1A, PTGS2, CDR1, NDUFS2, HBA2, TES, FMR1, MB, DTNBP1, AMD1, CBS, ERBB2, FTL, SOD2, LXN, CD79A, WASF3, PDSS2, PTGIS, PGRMC1, RBBP9, ABCB4,
GOT2, GOT1, THUMPD1, BPI, RNASE2, FXYD1, RAP1GDS1, SP9, CD34, NME2, PTH, VASP, PSMB4, IL1B, TSPAN10, OPRM1, WDFY2, PRL, PTMS, CTSC, CAMP, COL6A1, SLC67A1, MPIG6B, GJB6,
TSPO, AQP4, PIGY, TTR, FGD1, HAND1, IRX2-DT, BRCA1, A4GALT, SULT2A1, PPIG, TNFRSF11A, EML1, SLC12A3, OR4F29, MAPT, TP53, MMD, KMT2A, EFS, IRF6, INPP5J, GNB3, CMPK1, NOTCH1,
AMY1C, AMY1B, LIG3, AMY1A, GPANK1, MLX, RPS19, TF, ACCS, POLI, OR10K1, GRAP2, IQCB1, GIT2, NDUFS3, PER2, OR10T2, MMP9, ACRV1, FBL, OR6B2, SEPTIN3, PEG10, LVRN, CSN1S1,
NFIC, SIK1, CST7, F9, EGFR, TPH2, TPH1, TRH, TGDS, PRSS21, COG4, GET4, NGF, GGT1, SLC5A7, SERPINC1, F8, EGOT, NCR3, VASN, SST, PHACTR1, FOXD3, NFIX, FN1,
NRN1, IL1RN, IFNA1, CARS2, MEMO1, IL31RA, EED, MBP, FBLL1, ABHD14A, FGA, LAX1, ZFPM1, MTHFR, ESR1, VWF, ICAM1, ERAS, PPP1R12A, PANX1, NF1, KCNJ13, FBXW2, TOP3A, MCOLN1,
CALCA, ZAN, IL2, CFH, MBD1, HTR2C, CLNK, HCRT, OMD, USP39, LAMA3, WNT10A, ERCC6L, PPARGC1B, RGMB, CYP2C19, LRRK2, GAA, SUB1, CDR2, ZNF10, PCP2, PPP6R2, PDE5A, CHRM2,
CRH, GBP4, FKBP5, TP63, MYRF, GSAP, MIXL1, HLA-DMA, SMTNL1, IL10, GRIK3, PLS3, EPHA4, GNRH1, HBA1, STYK1, UNG, LBR, FES, TRIM47, PTK7, PIK3C2A, JMJD6, MTR, BGLAP,
NOTCH3, TRIM37, ADRA2A, WDHD1, CYGB, NOTCH4, CXCL8, SLC25A3, ITPA, MCM8, TAC1, HPR, TARS1, NAA50, EPRS1, F7, CDIP1, IGHV3-30, FXN, NEFH, PDE8B, UBA52, PIDD1, SCRN3, CD6,
SMARCA2, BNIPL, HTR3C, IGLV5-52, GFER, IARS1, FUT2, OR2Y1, ELP1, ACAP3, ECI1, CGA, RFXANK, FBF1, CYP1A2, METTL13, TNFRSF14, H3-3B, H3-3A, HP, SH3BP5, RAI2, CHRFAM7A, HGS, DUSP13B,
VEGFA, PRAMEF9, ATP5F1E, CTSB, H3-7, GREM2, DDC, TGFB1, BTC, APOLD1, SLC18A2, PER3, MAP9, GDNF, HTRA2, PROS1, AHSG, DPT, RETN, TAS2R38, HAND2, REL, CLOCK, PDSS1, HTR1B,
PYY, FHL1, HLA-C, NPS, RPTOR, HAS1, FRY, AVP, DBH, UST, RHO, ATP6AP1, ITGA2B, GSTT4, YBX2, GSTT1, ARHGAP36, MARK1, ANKS1A, PLCH2, BMP2, GCH1, BOC, GCG, RBM4,
NPEPPS, EDC3, ALDH18A1, GLS2, IL2RA, NCAM1, BCR, VWA3A, C1orf159, MMP3, TANGO6, CTBS, TIPE3, UBXN2B, IDH1, FBXO17, CAT, SRR, NADK, TMTC1, GNB1, AR, BANF1, SGCE, ADH5,
THEM4, HYLS1, MEGF6, MTSS1, FDPS, HLA-DQB1, GSTM1, HRAS, CCL2, GYPA, MSLNL, TOX, FAIM2, KRT75, ANKK1, NCF4, VIT, DAXX, MATK, SARS1, GPX1, APOA1, LCK, PON1, DAOA,
OPRK1, CYCS, TEF, B2M, DECR1, IGLV2-8, ARPP21, LHFPL5, CHGA, MON1A, CEBPD, PITX1, CCK, SZRD1, CLCN6, INTS11, ACAN, NPPB, NPY, WIPF2, IGFBP3, KRAS, ALLC, ZNF704, CDCP2,
INA, CELF3, PAM16, ACP3, COG2, PRKAR1A, BAZ2A, DRD1, SULT4A1, SRPX2, LPP, SERPINF2, MAEA, NR3C1, GPX5, MUC5B, GPX4, UBB, DARS1, HYI, CELF4, PIR, UBC, GPR176, KIF1B,
DNMT3B, ABCB1, MAD2L2, GHRH, PLIN1, BEST3, FGF2, CYP3A4, BRCA2, MED12, CHRNA5, RPS27A, GABRA2, GHR, TXN, PAF1, LIG4, SNRPD2, GGT2P, KLHL17, RD3, CSF3, KMO, SELP, ALAS1,
NCS1, ATP2C1, NRAS, LARGE1, ADSL, CLEC3A, PMP22, CP, DHFR, TMBIM6, TPO, PPP6R3, TIMP1, SNCA, PLG, CCDC7, RHOA, FUT3, LST1, CTSA, TNNT2, MECP2, MID2, IGLV2-14, GSTP1,
MPO, HSPA4, TPRG1L, CTCF, TFPI, SAA1, GAK, PORCN, LRRC28, CABIN1, VARS1, ANKRD11, A1BG, DNAH8, DAO, CFAP90, IFT122, SCEL, CERT1, TAAR6, CD19, HACL2, SIX2, RER1, PDPN,
CASP3, LATS2, LIG1, GMDS, CLEC2B, ACADS, PGR, CTNNBIP1, CARTPT, SACS, ACSL1, GBA1, CLEC10A, SLC17A5, PPP4C, CRYGD, GFAP, HSF4, HTT, TECR, XRCC3, PIN1, NMS, MTOR, SPIN3,
PCNA, TRPV1, CCSER2, CSF2, PPT1, CHM, PFAS, GADD45G, RNASE3, KCNAB2, CYP2C9, PRDM9, C1S, MAPK14, MLH1, SPTAN1, SERPINB6, MMP1, SACK1D, MNT, PTP4A2, PDCL2, LORICRIN, CDKN2A, GPR83,
SEPTIN1, WAC, FTO, NLN, RGS11, EDNRA, OXTR, ACBD4, SUN2, COPS2, KARS1, NTSR1, WARS1, SPSB1, SLC27A3, AMN1, ELOVL6, JAML, MEA1, SPP1, IDH2, CALM1, RICTOR, CDCA8, PSD2,
TRPC4AP, COLQ, CADM1, KRTAP1-3, CHIT1, CD68, NUTM1, GH1, CHRNA3, TADA2B, AGPS, FICD, CENPS, HTR6, CREM, ADGRL4, MGST1, CCNA2, DRD5, SMN2, CARD16, BTAF1, KRTAP1-1, C9orf50, WDR20,
GSC2, HTR3D, LDB1, LY86, FABP3, MN1, EFNA5, SEMA4B, MMP2, TBPL1, CAPNS1, TAMALIN, SRY, CDIPT, CA1, TYR, SLC25A16, CNR1, DAND5, PHIP, TOP1, HTR3E, MTERF3, PCLAF, TMC6,
KLK15, ABCA7, IVD, FUS, SCAI, AMY2A, UBE2QL1, CDON, CCDC27, CAND2, UBR5, OR2G3, SHC4, FRS2, HHAT, GRM3, SMN1, GLS, CYREN, LSM1, FGF7, APOB, AMH, PHB2, ANKRD54,
SPIN2A, SPIN2B, SERPINE1, SHF, AFP, FBXL20, APP, HRH1, DYRK1A, XRCC6, ERCC8, NAMPT, DLL1, OAF, ACOT7, EDAR, PRRG4, DPP4, ENG, TCHH, GNG7, GNAS, FLG, PRSS3, CSF2RA,
SNN, DRC11, MED22, REXO2, COMP, LUM, SIRPA, CASP5, MRI1, ABCA12, CFAP74, RAI1, NALF2, NOCT, HEXA, NFRKB, VPS13D, TNNI3, PDGFB, TGM1, ARHGEF1, PROM1, F5, PALS1, C5AR1,
CORT, SELE, TNFSF13B, CILK1, FLAD1, PDLIM4, ZNF804A, PTS, ADAR, CDK11A, SHKBP1, DICER1, NXN, NAA10, TNFRSF11B, SLC25A1, SGF29, TMPRSS15, AGL, MAG, GTSE1, SUMF2, TFCP2, ATAD3A, FRMD6,
FOS, LALBA, ANGPTL6, PRSS38, EPGN, PODN, CFD, GAN, ACTG1, CHRNA7, OR6B1, TH, LIPE, BOLL, GALNT17, CFL1, HLA-A, OSCAR, CRHR1, CR1, KNG1, HOXA1, ABCB6, OXT, BCS1L,
CATSPER1, JKAMP, VCAM1, CES1, KCNK6, SFI1, TNFRSF1A, PRIMA1, IDS, LTF, GAPDH, TG, STAB2, SAMD8, FANCI, DMD, PNPLA6, KLHL27, ZW10, ACKR5, TRAPPC9, ALDH2, KDR, LCE3D, CASK,
KAT2B, GAD2, TYMS, FBN2, OR2B2, WRAP73, NANOG, FOLH1, SNRNP40, TNFRSF4, SMPD1, MMP13, CDH3, TNN, RNF34, HBB, IFI44L, TRGV11, FKBP4, GSTA1, FAM9B, XKR6, DSPP, LGALS1, LDB3,
SLC35E2B, SPMIP9, TEX35, OOSP2, NTF3, HDAC10, GEN1, ROM1, MAVS, DYNLL1, IGLL5, TDG, PRTN3, RAB8A, OR4M2, RNASE1, CXCL10, AMT, PSD, ARL6, RBP4, MCAT, LCE3A, MPLKIP, NOC2L,
PRG4, TXLNG, HSP90AA1, CPSF4, FLT1, PKM, HPGDS, POLB, MLST8, GSR, PDS5B, POLK, JPT1, CARD17P, STAG3L3, STAG3L2, STAG3L1, COL18A1, PAH, GLRX5, SACK1H, GSTA3, TNC, RHOF, LMNB1,
ATM, GSTA4, CTRC, GSTA2, SMNDC1, CHEK2, EHF, STS, KLHDC3, SLC35B4, THEMIS, TMEM51, CDAN1, GRIN2B, GADL1, ZBTB12, CST3, SEMG1, USP4, BTBD9, SH2B3, ROS1, HSPD1, B4GALNT2, CYP1A1,
HTR7, TNFAIP1, LCN2, G6PD, SLC5A8, TMEM69, ELANE, BMS1, SPG11, HMGB1, TAS2R9, VAT1, PCSK7, EDN1, IFNG, PTEN, C4A, TMT1A, RNF25, KLK8, PGF, EEF1AKMT2, PPP1R17, TGM4, TBP,
SKAP2, GAGE12F, GART, IGLV5-48, RPGRIP1L, ARMC1, PSG3, UMPS, LIF, SETD1A, MCPH1, NMT1, LPA, RYR1, CA2, CD59, SPX, ERVW-1, PATE1, BIN2, HRC, DEDD, IGLV3-9, LSR, RPAIN,
TNNT1, ADA, KLK4, GYPE, FIGN, LGALS3BP, XYLT1, UNC45A, ALOX12B, ZFHX3, TGM6, SCOC, HMGCR, DSC3, CORIN, PHF12, IK, ITM2B, AP1S1, AADACL3, GLE1, PPY, MFF, SMAD5-AS1, CCL3,
SCAF8, CGB7, TXNL4B, ASPH, RBFOX3, KCNQ1, PDPR, SIX5, RND1, UBD, CGB5, OCM2, PIM2, PSG2, HIF3A, LRSAM1, FGGY, PLPBP, TMPRSS13, ATG16L2, OCM, HBD, PIK3CA, GOLGA6B, GOLGA6A,
AHR, CYRIB, RIOK1, THBD, SRI, ACP4, FGFR2, WRNIP1, GAST, MMUT, SVOPL, TBCD, GATM, AACS, PGC, ELL, HOPX, AVPR1A, AKT1, CDH1, TMEM59L, MVD, MS4A2, CGB3, KATNAL2,
OR2D2, CGB8, SGPL1, THY1, RDH11, SRC, HTR3B, FBXO15, HFE, MMP12, SHD, GABRQ, ADD1, PTCH1, BSG, REN, XYLT2, ECHDC2, CD40LG, PF4, PTPRD, DEXI, PARK7, AKR1B1, ERCC6,
FGF1, TAS2R4, TP73, AGAP2, TNFRSF25, SLC71A1, UGT8, AURKAIP1, TRIM39, ALK, MIER1, CDS2, THAP11, NT5C, MLN, EN2, CALM3, MRPL13, SUGP1, PSMD13, DGAT2L6, CFHR4, KCTD5, USO1, FLVCR2,
NF2, TAP1, CNTNAP5, CLIP2, S100A12, CCDC62, MC1R, GRIA2, NOS3, ADORA2A, SP8, AKAP13, IL4, GPRIN2, A1CF, SRSF10, NES, RILPL2, RGS2, SLIT2, MICA, GABRA6, VEZF1, MIOS, ALOXE3,
SMCP, ZNF124, ACOT13, UTP6, CNOT8, BEST4, KIR2DL1, AASS, FBLIM1, GJB2, RTKN2, C11orf40, GALE, GPI, NGB, EIF4ENIF1, DNM2, PROC, TAS2R13, PPA2, DCLK3, RSPO1, FYRD1, HSPA9, PPCS,
CALM2, SMC5, STT3A, ANO7L1, EXOSC9, LAMA2, SMARCA4, PRNP, GSN, MEFV, RINL, COPS8, MLXIPL, GRHL1, BAX, PARP16, NUTF2, USP8, HLA-B, SLC75A1, RPE, RRM1, AATF, ARHGAP42, HDX,
NRTN, MMP11, SDHD, TRGV7, SMC6, BMP7, TTN, TSSK6, BLVRB, TBXT, YARS1, LPO, CCR5, KRT80, MRPS12, HES5, MC4R, GABRB2, MED23, PMM2, ACE2, PLCE1, RPS3, IL18, TRGV8,
PIGN, CHRNA4, TAF8, ANGPT1, H4C3, H4C2, H4C1, H4C6, H4C5, H4C4, H4C12, H4C11, H4C9, H4C8, H4C15, H4C14, KRT83, TCEA1, H4C13, SGO1, H4C16, PEF1, POLR2J, MOCS2, CCL24,
OIT3, PPM1D, GABRD, OR13F1, ABCC8, CFAP45, PRAMEF20, SPAST, SCGB1D1, CDKN1C, CCL4, HLCS, LATS1, KNL1, NTS, KIR2DL3, TMEM54, MBD3, EXOSC10, APOC1, LILRA5, CLDN11, CCND1, SOD1, SCX,
SPAG1, TKT, BRWD3, SMOX, THAP3, SELPLG, SRP68, DCT, SUDS3, AAAS, FBXO11, FGFR1, PXT1, P2RX7, ADAD1, SCIN, SPAG11A, RB1, PLOD1, GPT, ATAD5, TACR1, NOL9, THPO, MANBA,
TMEM74, RPS24, HFM1, IFNA2, TAS1R3, CBR4, ABO, STOML3, IL1A, PRSS30P, CHIA, ADM, DNTT, HTR1D, TFAP2B, SYCE2, MGAT5, FBXW7, SIX1, PPARG, IAPP, CRB2, EDA, CSN2, AVIL,
PLA2G1B, CD27, NPC2, TSLIG1, IFT27, SERPING1, ST6GALNAC2, PSTK, FOXA1, ACOX2, BLOC1S1, HK1, GML, FBRS, SIRT1, GAPT, GTPBP4, HEY2, CYTH3, MPZ, MAS1, PC, CXCL9, PNMA1, CEP131,
NSD2, H3C6, SPTA1, TRIM4, PRKCZ, HLA-DRB1, TNS3, SDHB, AGO3, LIAS, SLC4A4, CDCA5, MEGF8, SHH, MIB1, ARID5B, CFB, WIPF3, OSTC, ASPN, ZNF143, VDR, INTS9, GNPTAB, LOX,
DCLRE1C, SETD2, RPL13A, STAU1, DISP2, LMO7, ESYT2, ZNF135, H3C3, GGN, H3C10, STING1, SEBOX, UBN1, MMP14, SPAG11B, CHMP2A, ARHGEF19, COPA, EEF1A1, DAPK1, CPNE4, CDY2A, L3MBTL3, C3,
PTH1R, H3C1, GLB1, SPTB, FOXH1, PEX19, PPARA, MARK4, CA10, AGT, CD69, MAGEC1, CEP41, SLC25A40, LRBA, TMEM11, AP5Z1, PRNT, CPN1, DHX9, DYRK2, NDC1, BATF2, PNMA2, GAP43,
CUTA, OCA2, RBPMS, KNTC1, PIH1D1, ADAM2, ELK3, VPS41, ACER3, GAS6, CRNKL1, THAP1, OTUB1, PLAGL1, CSMD3, LAP3, HPSE2, NPPA, NCOA1, CASR, CPB2, TRGV2, RMI2, MAP2, CPAP,
AFM, SCRT1, RUNX2, PPP6R1, MATN1, PKLR, GFRA4, WTIP, HES2, DHH, PSMD2, CA6, LY6K, HK2, KRT38, KIF11, CD38, MPG, SOCS2, CLIP1, FKBP15, MTAP, ITGAM, NTRK2, STAM,
CYP4F22, DERA, FLT3, TADA1, GAGE12I, PSG9, PICALM, B3GAT1, PLEKHG5, PPBP, AARD, CHRNB4, INVS, CHERP, TIMP2, MAZ, ANXA5, ACOX3, NDUFB9, LMBRD1, SLC35G5, POSTN
